E2F1
Homo sapiens, miEAA, miRTarBase mature

microRNAs (59):
hsa-miR-7113-5p, hsa-miR-181b-5p, hsa-miR-9-3p, hsa-miR-193a-3p, hsa-miR-6893-5p, hsa-miR-6829-5p, hsa-miR-149-3p, hsa-miR-4283, hsa-miR-106b-5p, hsa-miR-329-3p, hsa-miR-10a-5p, hsa-miR-21-5p, hsa-miR-211-3p, hsa-miR-6808-5p, hsa-miR-6837-5p, hsa-miR-193b-3p, hsa-miR-130b-3p, hsa-miR-6825-5p, hsa-miR-6763-5p, hsa-miR-362-3p, hsa-miR-3175, hsa-miR-1827, hsa-miR-342-3p, hsa-miR-106a-5p, hsa-miR-2467-3p,
hsa-miR-939-5p, hsa-miR-331-3p, hsa-miR-3158-5p, hsa-miR-20a-5p, hsa-miR-6798-5p, hsa-miR-6805-5p, hsa-miR-6848-5p, hsa-miR-1343-5p, hsa-miR-519d-3p, hsa-miR-650, hsa-miR-203a-3p, hsa-miR-126-3p, hsa-miR-98-5p, hsa-miR-6846-5p, hsa-miR-1324, hsa-miR-4685-5p, hsa-miR-17-5p, hsa-miR-940, hsa-let-7a-5p, hsa-miR-24-3p, hsa-miR-205-5p, hsa-miR-3678-3p, hsa-miR-23b-3p, hsa-miR-20b-5p, hsa-miR-135a-5p,
hsa-miR-34a-5p, hsa-miR-3612, hsa-miR-7845-5p, hsa-miR-4446-3p, hsa-miR-330-3p, hsa-miR-223-3p, hsa-miR-93-5p, hsa-miR-302b-3p, hsa-miR-3150a-3p
